Organism: Homo sapiens
Source: ChEA3 tissue library, upper GI
Content: genes co-expressed with the factor in samples of this tissue

Co-expressed genes (300):
RIC8B, SYT14, MYOG, AC006509.7, SHOX, RP11-93O17.2, PCDHB1, ZNF26, PPM1N, SLC2A4, SLC60A2P1, SCIN, FADS3, SLC13A5, SLC3A1, GCNT4, TTC39C, TPH1, MIXL1, PLEKHA3, PRRG3, WIPF3, OSBPL6, ZNF268, SCYL3,
PPARA, NTNG1, PLD5, TRIM41, MIA2, NR6A1, ME2, SDC3, DCD, PCDHGA10, GPM6A, LCMT2, CACNA1A, SLC30A7, PCNX2, SPATA17, ARHGEF26, RP11-179A10.2, GTF2IP13, RP5-994D16.11, BICC1, MSR1, RP11-617J18.1, SRGAP1, ADAM17,
TRABD2A, RP11-229P13.2, ARID3A, RIT1, SPATA4, RP11-484L7.1, GBP1P1, CDIN1, USP8, SIX3, APOOL, RP11-290O12.1, TTC19, GRIN2A, NABP1, ZNF397, SLX4IP, ZBTB20, GABBR2, PLCE1, ZNF280B, SULT1A1, PRCP, CARD8, SINHCAFP3,
OR9Q1, RP11-354K4.1, GIGYF1, HEPACAM, AVL9, WDR43, TMEM106B, RP11-154D6.2, CTD-2299E8.1, HMGN1P14, RP11-628J14.1, ZNF426, SENP5, RP11-325O24.5, CCNI2, HS3ST1, PARD6B, USF1, KLLN, RDH11, NPM1P40, FGF8, MIMS1, ATAD3C, CTD-2062F14.2,
ZNHIT1, EYA1, PLA2G4C, RP11-694O4.1, UBE2W, PTEN, MAFF, ZNF414, PGBD4, CADPS, CPEB1, L2HGDH, UBXN6, FAM107A, SLITRK2, RP11-38O23.4, IREB2, RPSAP48, RIC3, KLHL34, RP5-928E24.4, SRSF6, GSTM3, GJD2, MMAB,
LRTM1, BAP1, RNASEH2B, MACC1, KAT7, AC000367.1, ANKRD1, CAMK2B, LMOD3, YIPF4, TIMM50, BMPR1B, COX7B, AC008810.1, AL135745.1, FOXP1, KCNJ3, FGF12, RP11-24B13.2, NMD3, CRB1, GDPGP1, TTC39B, RP11-217O12.1, ZNF83,
RPGRIP1, GMFB, BTN3A2, RP11-480O10.2, ZNF7, UGT2B11, BTBD7P1, ZNF100, CDH6, TFDP2, HTATSF1P1, MIX23, TULP4, ESRRB, HNRNPA1P54, DPP6, HS3ST3B1, MTHFD2P1, DPPA4, CHST12, NKX3-1, TNRC6B, CNNM2, AC109486.1, SOCS2,
ADH6, RP11-113I24.1, NOG, SENP7, SRGAP2B, FBXL18, GPR85, PDGFA, CHMP3, TMTC3, ZNF688, PLA2R1, RP13-93L13.2, SEZ6, APOBEC3D, MTO1, B3GAT2, CHST5, BROX, CNKSR2, NEUROD2, BTBD9, RPS3AP46, EEF1A1P31, RBM22P2,
ZNF302, UBE2D4, BCDIN3D, PIAS2, CNTLN, MAEA, KANK1, ATP5F1A, RNF152, IL5RA, HSPA4, DCUN1D3, PDK1, MAST4, MLLT3, SLITRK4, BZW1, ZSWIM1, KIAA1210, SLC24A2, REX1BD, SCAND2P, CPB1, GPR35, ZNF557,
RGS12, SENP2, SPG7, RP4-569D19.5, ASB8, RP3-455H14.1, ERBB3, RPS14P4, ORC6, TNFRSF13C, EMX2, FBXO33, CD47, PCDHA5, NCALD, RP11-334E6.2, EFR3B, USP28, LRRC69, UBTFL9, SOX11, PTGIR, PSMB9, FAM124A, ZNF121,
RGS16, MTND1P23, ITGAX, LMO3, CA14, AC008914.1, EML6, LYPD4, FGF23, SSH1, RILPL1, ZNF527, ARID5B, SAG, MRPS23, DSEL, LLNLF-187D8.1, PAX5, PRRT2, RAD54L2, ANK3, RP11-22C8.1, RP11-358L22.2, GTF2H5, IRF2BPL,
RAD51C, PPM1K, WNT3, RAD52, NAALADL2, COL8A1, AC018634.9, CYP4F9P, AC004386.4, DNMT3A, RAPGEF4, SLC25A48, PAN3, EXPH5, PXMP4, PA2G4P1, MED19, NEGR1, TTC7B, TOX4, SCLY, ASB3, OPHN1, LYRM1, BAG4

Transcription factor: ZNF70 (zinc finger protein 70)
